Gene list: osteosarcoma
Species: Homo sapiens
Database: Harmonizome dataset GAD Gene-Disease Associations
Description: A sarcoma originating in bone-forming cells, affecting the ends of long bones. It is the most common and most malignant of sarcomas of the bones, and occurs chiefly among 10- to 25-year-old youths. (From Stedman, 25th ed). A malignant mesenchymal tumor arising from the bone.|A usually aggressive malignant bone-forming mesenchymal tumor, predominantly affecting adolescents and young adults. It usually involves bones and less frequently extraosseous sites. It often involves the long bones (particularly distal femur, proximal tibia, and proximal humerus). Pain with or without a palpable mass is the most frequent clinical symptom. It may spread to other anatomic sites, particularly the lungs. (Experimental Factor Ontology, EFO_0000637)
Set type: disease
Association: gene-disease associations curated from genetic association studies
Measurement: genetic association by data aggregation from genome-wide association and other genetic association studies

Genes (3):
- EGFR (epidermal growth factor receptor)
- MDM2 (MDM2 proto-oncogene)
- RB1 (RB transcriptional corepressor 1)
